GO term: actin binding
Organism: Mus musculus
Source: Gene Ontology annotations
Aspect: molecular function
Evidence codes: IBA biological aspect of ancestor; IDA direct assay; IEA electronic annotation; IPI physical interaction; ISA sequence alignment; ISO sequence orthology; ISS sequence or structural similarity; NAS non-traceable author statement; TAS traceable author statement
Binding to monomeric or multimeric forms of actin, including actin filaments.
Identifier: GO:0003779
Parent terms: is a cytoskeletal protein binding
Child terms with annotated genes: actin monomer binding (26); actin filament binding (213)

Genes annotated directly (93):
- Macf1 (microtubule-actin crosslinking factor 1): enables, IDA PMID:14636561; IEA; ISO
- Fhdc1 (FH2 domain containing 1): enables, IDA PMID:26564798
- Pdlim1 (PDZ and LIM domain 1 (elfin)): enables, IBA; ISO; IEA
- Vash2 (vasohibin 2): enables, IDA PMID:29146868; IEA; ISO
- Phactr1: enables, IDA PMID:22976292; IBA
- Synpo2 (synaptopodin 2): enables, IBA; ISA PMID:11673475
- Ablim1 (actin-binding LIM protein 1): enables, IDA PMID:9245787; IEA
- Fhl3 (four and a half LIM domains 3): enables, IDA PMID:12704194; IBA
- Mtss1 (MTSS I-BAR domain containing 1): enables, IDA PMID:12482861; IEA; IBA
- Ywhah (tyrosine 3-monooxygenase/tryptophan 5-monooxygenase activation protein, eta polypeptide): enables, IDA PMID:12176032
- Fscn3 (fascin actin-bundling protein 3): enables, ISS; ISA PMID:11925108
- Hip1r (huntingtin interacting protein 1 related): enables, IDA PMID:10613908; IEA
- Tprn (taperin): enables, IPI with Actb PMID:37952086
- Coro2a: enables, ISA PMID:9778037
- Shroom3 (shroom family member 3): enables, IDA PMID:10589677; IEA
- Dbnl (drebrin-like): enables, IDA PMID:10637315; IEA
- Smtn (smoothelin): enables, TAS PMID:18678771
- Diaph3 (diaphanous related formin 3): enables, IDA PMID:16556604; IEA
- Pstpip2 (proline-serine-threonine phosphatase-interacting protein 2): enables, NAS PMID:9804836
- Hook1 (hook microtubule tethering protein 1): enables, IDA PMID:14668490
- Cald1 (caldesmon 1): enables, TAS PMID:2909534; IEA; ISO
- Crocc (ciliary rootlet coiled-coil, rootletin): enables, IDA PMID:15870283
- Fscn2 (fascin actin-bundling protein 2): enables, ISS
- Myrip (myosin VIIA and Rab interacting protein): enables, IDA PMID:12221080; IBA
- Msrb2 (methionine sulfoxide reductase B2): enables, IDA PMID:23911929
- Plec (plectin): enables, IDA PMID:10556294
- Ppp1r9b (protein phosphatase 1, regulatory subunit 9B): enables, TAS PMID:10922077; ISO; IEA
- Cd2ap (CD2-associated protein): enables, IDA PMID:15956777; IDA (occurs in actin filament) PMID:17606992; IDA (occurs in nuclear envelope lumen) PMID:26546360
- Tbc1d21 (TBC1 domain family, member 21): enables, IDA PMID:21128978
- Homer2 (homer scaffolding protein 2): enables, IDA PMID:10493740
- Myo5a (myosin VA): enables, IDA PMID:11706052; IDA PMID:12403814; IDA PMID:16137617
- Epb41l2 (erythrocyte membrane protein band 4.1 like 2): enables, IEA; ISS PMID:11274145
- Mrtfb (myocardin related transcription factor B): enables, IDA PMID:15798203; IEA
- Tnni2 (troponin I, skeletal, fast 2): contributes to, IEA; ISO
- Ppp1r42 (protein phosphatase 1, regulatory subunit 42): enables, IDA PMID:19886865
- Vps16 (VSP16 CORVET/HOPS core subunit): enables, IDA PMID:14668490; IBA
- Tlnrd1 (talin rod domain containing 1): enables, IDA PMID:20610383; IEA; IBA
- Synpo (synaptopodin): enables, IDA PMID:9314539; IBA
- Eps8l2 (EPS8-like 2): enables, IBA; IEA; ISO
- Maea (macrophage erythroblast attacher): enables, IDA PMID:16707498; IEA; ISO
- Lsp1 (lymphocyte specific 1): enables, TAS PMID:10961883; IEA
- Ywhag (tyrosine 3-monooxygenase/tryptophan 5-monooxygenase activation protein, gamma polypeptide): enables, ISS
- Sptbn4 (spectrin beta, non-erythrocytic 4): enables, IDA (occurs in heart) PMID:20877009; IEA
- Trpm7 (transient receptor potential cation channel, subfamily M, member 7): enables, IDA PMID:16407977
- Panx1 (pannexin 1): enables, IPI with Actb (has input Actb) PMID:20086016
- Mical1 (microtubule associated monooxygenase, calponin and LIM domain containing 1): enables, IDA PMID:23911929; IDA PMID:26935886; ISS; IBA; 2 more
- Tnnc2 (troponin C2, fast): contributes to, IEA; ISO
- Tnnt3 (troponin T3, skeletal, fast): contributes to, ISO
- Flna (filamin, alpha): enables, TAS PMID:9412467
- Vash1 (vasohibin 1): enables, IDA PMID:29146868; IEA; ISO
- Ophn1 (oligophrenin 1): enables, IDA PMID:12932438
- Tns1 (tensin 1): enables, TAS PMID:9087448
- Arc (activity regulated cytoskeletal-associated protein): enables, TAS PMID:10727859
- Gipc1 (GIPC PDZ domain containing family, member 1): enables, IPI with Acta1 (has input Acta1) PMID:15975910
- Mical2 (microtubule associated monooxygenase, calponin and LIM domain containing 2): enables, IDA PMID:23911929; ISS; IBA; IEA; 1 more
- Epb41 (erythrocyte membrane protein band 4.1): enables, IEA; ISO; ISS PMID:11274145
- Map1a (microtubule-associated protein 1 A): enables, IDA (occurs in forebrain) PMID:26609151; IBA; ISO
- Wdr1 (WD repeat domain 1): enables, ISO PMID:10036186
- Cgn (cingulin): enables, ISS
- Parva (parvin, alpha): enables, IDA PMID:11134073; IDA PMID:11171322; IEA; IBA
- Klhl2 (kelch-like 2, Mayven): enables, ISS; IEA; ISO; ISO PMID:10397770
- Nrap (nebulin-related anchoring protein): enables, IDA PMID:10320340; IDA PMID:9295142; IEA
- Vps18 (VPS18 CORVET/HOPS core subunit): enables, IDA PMID:14668490
- Eps8 (EGFR pathway substrate 8): enables, IDA PMID:11524436; IDA PMID:15558031; IDA PMID:20532239; IBA
- Ncald (neurocalcin delta): enables, IBA; ISO; IEA
- Mlph (melanophilin): enables, IDA PMID:12221080; IBA
- Flnc (filamin C, gamma): enables, TAS PMID:8088838
- Pfn3 (profilin 3): enables, TAS PMID:11867228; IEA; IBA
- Cdk5r2 (cyclin dependent kinase 5, regulatory subunit 2): enables, IPI with Actb (occurs in brain) PMID:10683146
- Plekhh2 (pleckstrin homology, MyTH4 and FERM domain containing H2): enables, IDA PMID:22832517; IBA
- Diaph2 (diaphanous related formin 2): enables, IDA PMID:14992721; IEA
- Abra (actin-binding Rho activating protein): enables, IDA PMID:11983702; IEA
- Dmtn: enables, IEA; ISS; ISO
- Impact (impact, RWD domain protein): enables, IDA PMID:22404850
- Syne2 (spectrin repeat containing, nuclear envelope 2): enables, IDA PMID:20724637
- Phactr4: enables, IDA PMID:17609112; IBA
- Cdk5r1 (cyclin dependent kinase 5, regulatory subunit 1): enables, IPI with Actb PMID:19118186
- Mrtfa (myocardin related transcription factor A): enables, IDA PMID:15798203; IEA; ISO
- Map1b (microtubule-associated protein 1B): enables, IBA; ISO; IEA
- Msrb1 (methionine sulfoxide reductase B1): enables, IDA PMID:23911929
- Diaph1 (diaphanous related formin 1): enables, IDA PMID:14992721; IEA
- Emd (emerin): enables, IBA; IEA; ISO
- Myoz2 (myozenin 2): enables, IPI with Actn3 (has input Actn3) PMID:11114196; IPI with Actn2 (has input Actn2) PMID:11114196
- Myo1c (myosin IC): enables, NAS PMID:15976448
- Fgd4 (FYVE, RhoGEF and PH domain containing 4): enables, ISO PMID:9668039
- Rusc1 (RUN and SH3 domain containing 1): enables, IDA PMID:22404429
- Lrrc10 (leucine rich repeat containing 10): enables, IDA PMID:23236519; IBA
- Myo9b (myosin IXb): enables, ISO; ISS
- Avil (advillin): enables, IEA; ISS; ISO
- Cotl1 (coactosin like F-actin binding protein 1): enables, IDA PMID:11785969; IEA; ISO
- Shroom2 (shroom family member 2): enables, IDA PMID:16684770; IEA
- Sptb (spectrin beta, erythrocytic): enables, IDA PMID:20585040; IEA
- Pstpip1 (proline-serine-threonine phosphatase-interacting protein 1): enables, IDA PMID:9265651

Genes annotated directly: enables, IEA; ISO (21):
- Add2 (adducin 2)
- Capzb
- Ccr5 (C-C motif chemokine receptor 5)
- Cfl1 (cofilin 1, non-muscle)
- Cnn1 (calponin 1)
- Coro1a
- Dag1 (dystroglycan 1)
- Fermt2 (fermitin family member 2)
- Flii
- Gcsam (germinal center associated, signaling and motility)
- Lrrk2 (leucine-rich repeat kinase 2)
- P4hb (prolyl 4-hydroxylase, beta polypeptide)
- Pacrg (PARK2 co-regulated)
- Prkn (parkin RBR E3 ubiquitin protein ligase)
- Slc6a2 (solute carrier family 6 (neurotransmitter transporter, noradrenalin), member 2)
- Syne1 (spectrin repeat containing, nuclear envelope 1)
- Tnni3 (troponin I, cardiac 3)
- Tpm2 (tropomyosin 2, beta)
- Twf1
- Utrn (utrophin)
- Vcl (vinculin)

Genes annotated directly: enables, IEA (58):
- Ablim2 (actin-binding LIM protein 2)
- Ablim3
- Ankrd24 (ankyrin repeat domain 24)
- Ankrd35 (ankyrin repeat domain 35)
- Cfl2 (cofilin 2, muscle)
- Cnn2 (calponin 2)
- Cnn3 (calponin 3, acidic)
- Cobl (cordon-bleu WH2 repeat)
- Daam1 (dishevelled associated activator of morphogenesis 1)
- Daam2 (dishevelled associated activator of morphogenesis 2)
- Dbn1 (drebrin 1)
- Dstn (destrin)
- Epb41l1 (erythrocyte membrane protein band 4.1 like 1)
- Epb41l3 (erythrocyte membrane protein band 4.1 like 3)
- Ermn (ermin, ERM-like protein)
- Espn (espin)
- Evl (Ena-vasodilator stimulated phosphoprotein)
- Fmnl1 (formin-like 1)
- Fmnl2 (formin-like 2)
- Fmnl3 (formin-like 3)
- Gmfb (glia maturation factor, beta)
- Gmfg (glia maturation factor, gamma)
- Hip1 (huntingtin interacting protein 1)
- Inf2 (inverted formin, FH2 and WH2 domain containing)
- Ipp (IAP promoted placental gene)
- Jmy (junction-mediating and regulatory protein)
- Kptn (kaptin)
- Limch1 (LIM and calponin homology domains 1)
- Neb (nebulin)
- Pfn4 (profilin family, member 4)
- Pxk (PX domain containing serine/threonine kinase)
- Rai14 (retinoic acid induced 14)
- Shroom4 (shroom family member 4)
- Spire1
- Spire2
- Sptbn1 (spectrin beta, non-erythrocytic 1)
- Sptbn2 (spectrin beta, non-erythrocytic 2)
- Svil (supervillin)
- Tln1 (talin 1)
- Tln2 (talin 2)
- Twf2
- Uaca (uveal autoantigen with coiled-coil domains and ankyrin repeats)
- Vasp (vasodilator-stimulated phosphoprotein)
- Vil1 (villin 1)
- Vill (villin-like)
- Was (Wiskott-Aldrich syndrome)
- Wasf1 (WASP family, member 1)
- Wasf2 (WASP family, member 2)
- Wasf3 (WASP family, member 3)
- Washc1 (WASH complex subunit 1)
- Wasl
- Whamm
- Wipf1 (WAS/WASL interacting protein family, member 1)
- Wipf2 (WAS/WASL interacting protein family, member 2)
- Wipf3 (WAS/WASL interacting protein family, member 3)
- Wmp (WAVE homology in membrane protrusions)
- Xirp1 (xin actin-binding repeat containing 1)
- Xirp2 (xin actin-binding repeat containing 2)

Genes annotated directly: enables, ISO (32):
- Ace (angiotensin I converting enzyme)
- Akap5 (A kinase anchor protein 5)
- Ang2 (angiogenin, ribonuclease A family, member 2)
- Ang3 (angiogenin, ribonuclease A family, member 3)
- Ang4 (angiogenin, ribonuclease A family, member 4)
- Ang5 (angiogenin, ribonuclease A family, member 5)
- Ang6 (angiogenin, ribonuclease A family, member 6)
- Aqp2 (aquaporin 2)
- Ceacam1 (CEA cell adhesion molecule 1)
- Ceacam2 (CEA cell adhesion molecule 2)
- Cxcr4 (C-X-C motif chemokine receptor 4)
- Dyrk1a (dual-specificity tyrosine phosphorylation regulated kinase 1a)
- Fxyd5 (FXYD domain-containing ion transport regulator 5)
- Gbp2 (guanylate binding protein 2)
- Gbp2b (guanylate binding protein 2b)
- Hdgf (heparin binding growth factor)
- Kcnma1 (potassium large conductance calcium-activated channel, subfamily M, alpha member 1)
- Map2 (microtubule-associated protein 2)
- Myo1b (myosin IB)
- Myo7a (myosin VIIA)
- Nod2 (nucleotide-binding oligomerization domain containing 2)
- Nos2 (nitric oxide synthase 2, inducible)
- Nos3 (nitric oxide synthase 3, endothelial cell)
- Pawr (pro-apoptotic WT1 regulator)
- Ptk2 (PTK2 protein tyrosine kinase 2)
- Scnn1a (sodium channel, nonvoltage-gated 1 alpha)
- Slc4a1 (solute carrier family 4 (anion exchanger), member 1)
- Snca (synuclein, alpha)
- Spata31 (spermatogenesis associated 31)
- Spef1 (sperm flagellar 1)
- Tpm1 (tropomyosin 1, alpha)
- Trpc6 (transient receptor potential cation channel, subfamily C, member 6)

Genes annotated directly: enables, IBA (13):
- Pdlim2 (PDZ and LIM domain 2)
- Tmod3 (tropomodulin 3)
- Tmod4 (tropomodulin 4)
- Phactr2
- Synpo2l (synaptopodin 2-like)
- Pdlim3 (PDZ and LIM domain 3)
- Lmod3 (leiomodin 3 (fetal))
- Pdlim7 (PDZ and LIM domain 7)
- Map1s (microtubule-associated protein 1S)
- Pdlim4 (PDZ and LIM domain 4)
- Eps8l3 (EPS8-like 3)
- Ldb3 (LIM domain binding 3)
- Fmn1 (formin 1)

Genes annotated directly: enables, ISS; ISO (5):
Ang Gas2l3 Tnnt2 Mefv Adcy8

Genes annotated directly: enables, ISO; IEA (11):
Actr3 Anln Dmd Fscn1 Gsn Itgb1 Myh9 Myo16 S100a4 Trpc5 Trpv4

Genes annotated directly: enables, ISS; IEA; ISO (9):
Hpca, Ccdc88a, Coro7, Plekhg3, Kif18a, Myo19, Gc, Hnrnpu, Alkbh4

Genes annotated directly: enables, IBA; ISO (5):
Eps8l1, Pdlim5, Phactr3, Spata32, Tmod2

Genes annotated directly: enables, ISS; IBA; IEA; ISO (4):
- Fmn2 (formin 2)
- Lmod2 (leiomodin 2 (cardiac))
- Mical3 (microtubule associated monooxygenase, calponin and LIM domain containing 3)
- Tmod1 (tropomodulin 1)

Genes annotated directly: enables, IEA; IBA (9):
- Cap1
- Cap2
- Lmod1 (leiomodin 1 (smooth muscle))
- Mtss2 (MTSS I-BAR domain containing 2)
- Nf2 (neurofibromin 2)
- Parvb (parvin, beta)
- Parvg (parvin, gamma)
- Pfn5 (profilin 5)
- Ssh3 (slingshot protein phosphatase 3)

Genes annotated directly: enables, IEA; IBA; ISO (7):
- Ezr (ezrin)
- Pfn2 (profilin 2)
- Pfn1 (profilin 1)
- Ssh2 (slingshot protein phosphatase 2)
- Rdx (radixin)
- Msn (moesin)
- Ssh1 (slingshot protein phosphatase 1)

Further genes annotated to more specific terms (140):
- Abi3 (ABI family member 3)
- Abi3bp (ABI family member 3 binding protein)
- Abitram
- Abl1 (Abl proto-oncogene 1, non-receptor tyrosine kinase)
- Actn1 (actinin, alpha 1)
- Actn2 (actinin alpha 2)
- Actn3 (actinin alpha 3)
- Actn4 (actinin alpha 4)
- Actr2
- Add1 (adducin 1)
- Add3 (adducin 3)
- Adss1 (adenylosuccinate synthase 1)
- Afdn (afadin, adherens junction formation factor)
- Aif1 (allograft inflammatory factor 1)
- Aif1l (allograft inflammatory factor 1-like)
- Ajuba (ajuba LIM protein)
- Amotl2 (angiomotin-like 2)
- Antxr1 (anthrax toxin receptor 1)
- Anxa8 (annexin A8)
- Arhgap27 (Rho GTPase activating protein 27)
- Arpc1b
- Arpc2
- Arpc3
- Arpc4
- Arpc5
- Bin1 (bridging integrator 1)
- Bloc1s6 (biogenesis of lysosomal organelles complex-1, subunit 6, pallidin)
- Cacnb2 (calcium channel, voltage-dependent, beta 2 subunit)
- Camsap3 (calmodulin regulated spectrin-associated protein family, member 3)
- Capg
- Capza1
- Capza2
- Capza3
- Clasp2 (CLIP associating protein 2)
- Clmn (calmin)
- Cobll1 (Cobl-like 1)
- Coro1b
- Coro1c
- Coro2b
- Coro6 (coronin 6)
- Ctnna1 (catenin alpha 1)
- Ctnna2 (catenin alpha 2)
- Ctnna3 (catenin alpha 3)
- Ctnnal1 (catenin alpha like 1)
- Cttn (cortactin)
- Cyfip1 (cytoplasmic FMR1 interacting protein 1)
- Eef2 (eukaryotic translation elongation factor 2)
- Efhd2 (EF hand domain containing 2)
- Egfr (epidermal growth factor receptor)
- Ehbp1 (EH domain binding protein 1)
- Ehbp1l1 (EH domain binding protein 1-like 1)
- Espnl (espin-like)
- Fermt1 (fermitin family member 1)
- Fhod1 (formin homology 2 domain containing 1)
- Fhod3 (formin homology 2 domain containing 3)
- Flnb (filamin, beta)
- Gas2 (growth arrest specific 2)
- Gas2l1 (growth arrest-specific 2 like 1)
- Gas2l2 (growth arrest-specific 2 like 2)
- Gas7 (growth arrest specific 7)
- Gjb6 (gap junction protein, beta 6)
- Hcls1 (hematopoietic cell specific Lyn substrate 1)
- Iqgap1 (IQ motif containing GTPase activating protein 1)
- Iqgap2 (IQ motif containing GTPase activating protein 2)
- Iqgap3 (IQ motif containing GTPase activating protein 3)
- Itprid2 (ITPR interacting domain containing 2)
- Kbtbd13 (kelch repeat and BTB (POZ) domain containing 13)
- Klhl17 (kelch-like 17)
- Lasp1 (LIM and SH3 protein 1)
- Lcp1 (lymphocyte cytosolic protein 1)
- Lima1
- Limd2 (LIM domain containing 2)
- Luzp1 (leucine zipper protein 1)
- Marcks (myristoylated alanine rich protein kinase C substrate)
- Marcksl1 (MARCKS-like 1)
- Micall1 (microtubule associated monooxygenase, calponin and LIM domain containing -like 1)
- Micall2 (MICAL-like 2)
- Misp (mitotic spindle positioning)
- Mprip (myosin phosphatase Rho interacting protein)
- Myh1 (myosin, heavy polypeptide 1, skeletal muscle, adult)
- Myh10 (myosin, heavy polypeptide 10, non-muscle)
- Myh11 (myosin, heavy polypeptide 11, smooth muscle)
- Myh13 (myosin, heavy polypeptide 13, skeletal muscle)
- Myh14 (myosin, heavy polypeptide 14)
- Myh15 (myosin, heavy chain 15)
- Myh2 (myosin, heavy polypeptide 2, skeletal muscle, adult)
- Myh3 (myosin, heavy polypeptide 3, skeletal muscle, embryonic)
- Myh4 (myosin, heavy polypeptide 4, skeletal muscle)
- Myh6 (myosin, heavy polypeptide 6, cardiac muscle, alpha)
- Myh7 (myosin, heavy polypeptide 7, cardiac muscle, beta)
- Myh7b (myosin, heavy chain 7B, cardiac muscle, beta)
- Myh8 (myosin, heavy polypeptide 8, skeletal muscle, perinatal)
- Myl2 (myosin, light polypeptide 2, regulatory, cardiac, slow)
- Myl3 (myosin, light polypeptide 3)
- Myl4 (myosin, light polypeptide 4)
- Myo10 (myosin X)
- Myo18a (myosin XVIIIA)
- Myo18b (myosin XVIIIb)
- Myo1a (myosin IA)
- Myo1d (myosin ID)
- Myo1e (myosin IE)
- Myo3a (myosin IIIA)
- Myo6 (myosin VI)
- Myo9a (myosin IXa)
- Nebl (nebulette)
- Nexn (nexilin)
- Phpt1 (phosphohistidine phosphatase 1)
- Pick1 (protein interacting with C kinase 1)
- Pknox2 (Pbx/knotted 1 homeobox 2)
- Pls1 (plastin 1 (I-isoform))
- Pls3 (plastin 3 (T-isoform))
- Pof1b (premature ovarian failure 1B)
- Ppp1r9a (protein phosphatase 1, regulatory subunit 9A)
- Prkce (protein kinase C, epsilon)
- Rcsd1 (RCSD domain containing 1)
- Samd14 (sterile alpha motif domain containing 14)
- Scin (scinderin)
- Shroom1 (shroom family member 1)
- Shtn1 (shootin 1)
- Sipa1l1 (signal-induced proliferation-associated 1 like 1)
- Slc6a4 (solute carrier family 6 (neurotransmitter transporter, serotonin), member 4)
- Spta1 (spectrin alpha, erythrocytic 1)
- Sptan1 (spectrin alpha, non-erythrocytic 1)
- Sptbn5 (spectrin beta, non-erythrocytic 5)
- Syne3 (spectrin repeat containing, nuclear envelope family member 3)
- Tagln2 (transgelin 2)
- Tagln3 (transgelin 3)
- Tmem201 (transmembrane protein 201)
- Tmsb10 (thymosin beta 10)
- Tmsb15a (thymosin beta 15a)
- Tmsb15b1 (thymosin beta 15b1)
- Tmsb15b2 (thymosin beta 15b2)
- Tmsb4x (thymosin, beta 4, X chromosome)
- Tnnc1 (troponin C, cardiac/slow skeletal)
- Tpm3 (tropomyosin 3, gamma)
- Tpm4 (tropomyosin 4)
- Triobp (TRIO and F-actin binding protein)
- Ttn (titin)
- Tulp1 (TUB like protein 1)
- Vinac1 (vinculin/alpha-catenin family member 1)
